microRNA: rno-miR-327
Species: Rattus norvegicus
Database: miRDB v6.0
Method: targets predicted by MirTarget, scored from 50 to 100; a score above 80 is most likely real

Predicted targets, score 80 to 90 (19):
Kics2 Hmg20a 4933412E24Rikl Sprr1a Fchsd2 Ptprc Poteg Stac3 Nup98 Cyp27b1 Slamf1 Ptprr Slitrk4 Kctd1 Kcnip2 Gal3st4 Nrbf2 Mettl6 Zfp346

Predicted targets, score 90 to 100 (6):
- Ago3 (argonaute RISC catalytic component 3)
- Egfem1 (EGF-like and EMI domain containing 1)
- Mpz (myelin protein zero)
- Nt5e (5' nucleotidase, ecto)
- Spats1 (spermatogenesis associated, serine-rich 1)
- Syn1 (synapsin I)
